Organism: Drosophila melanogaster
Source: Gene Ontology annotations
Aspect: cellular component
Evidence codes: IBA biological aspect of ancestor; IDA direct assay; IEA electronic annotation; ISS sequence or structural similarity

Genes annotated directly (8):
- Snx16 (Sorting nexin 16): located in, IDA PMID:21464232
- Vta1 (Vesicle trafficking 1): is active in, IBA | located in, ISS
- shrb (shrub): is active in, IBA | located in, IDA PMID:22162134; IEA
- wls (wntless): located in, IDA PMID:22437826
- tkv (thickveins): located in, IDA PMID:17110576
- Vps2 (Vacuolar protein sorting 2): colocalizes with, IDA PMID:23676709
- dbr (debra): located in, IDA PMID:12791275
- wg (wingless): located in, IDA PMID:18430784

Genes annotated directly: located in, IEA (5):
Delta, dx, N, Rab5, Ser

Genes annotated directly: is active in, IBA (5):
Chmp1 CHMP2B Vps20 Vps24 Vps60

Further genes annotated to more specific terms (1):
Hmt-1

GO term: multivesicular body
A type of endosome in which regions of the limiting endosomal membrane invaginate to form internal vesicles; membrane proteins that enter the internal vesicles are sequestered from the cytoplasm.
Identifier: GO:0005771
Synonyms: multivesicular endosome; MVB; MVE
Parent terms: is a late endosome
Child terms with annotated genes: multivesicular body membrane (2)
